Organism: Homo sapiens
Source: miEAA, miRWalk GO mature

microRNAs (17):
- hsa-miR-1-3p
- hsa-miR-100-5p
- hsa-miR-122-5p
- hsa-miR-1229-3p
- hsa-miR-125b-5p
- hsa-miR-155-5p
- hsa-miR-181a-5p
- hsa-miR-186-5p
- hsa-miR-19b-1-5p
- hsa-miR-20a-5p
- hsa-miR-22-3p
- hsa-mir-31
- hsa-miR-31-5p
- hsa-miR-320a-3p
- hsa-miR-335-5p
- hsa-miR-33a-5p
- hsa-miR-34a-5p

microRNA set: GO0060501 positive regulation of epithelial cell proliferation involved in lung morphogenesis
